# establishment of T cell polarity

Organism: Macaca mulatta
Source: Gene Ontology annotations
Aspect: biological process
Evidence codes: IEA electronic annotation

The directed orientation of T cell signaling molecules and associated membrane rafts towards a chemokine gradient or a contact point with antigen presenting cell.

Genes annotated directly: involved in, IEA (5):
A0A1D5QGH4, CCL19, CCL21, CRTAM, TRAF3IP2

Identifier: GO:0001768
Synonyms: establishment of T lymphocyte polarity; establishment of T-cell polarity; establishment of T-lymphocyte polarity; T cell polarization; T lymphocyte polarization; T-cell polarization
Parent terms: is a establishment of lymphocyte polarity; part of T cell activation
